Organism: Homo sapiens
Source: Enrichr library PFOCR Pathways 2023
Set type: genes read from a pathway figure of a published paper
Resource: https://pfocr.wikipathways.org/

Genes (9):
BID FAS BAX CASP3 XIAP BCL2 FADD APAF1 HTRA2

Set: PMC2279152 F1
Study: PMC2279152
